Organism: Drosophila melanogaster
Source: FlyBase gene groups

Members (5):
- CG30046 (uncharacterized protein)
- CG30203 (uncharacterized protein)
- fat-spondin (fat-spondin)
- CG17739 (uncharacterized protein)
- mspo (M-spondin)

Gene group: Spondins (SPON)
Identifier: FBgg0001181
